Transcription factor: PHF20 (PHD finger protein 20)
Species: Homo sapiens
Database: ChEA3 tissue library, muscle
Content: genes co-expressed with the factor in samples of this tissue

Co-expressed genes (300):
CEP68, CLIP1, LIMCH1, RYR1, KIF1B, SFMBT1, FBXO34, MYPN, TACC2, FHIP1A, CIPC, THRB, DAPK2, SVIL, DEPTOR, PLA2G4C, SAR1B, NRAP, ATP1A2, CALCOCO2, TMCC1, PCBD2, EYA4, CACNA1S, RNF144B,
PDLIM3, CPEB3, CASTOR3P, CLCN4, TRDN, CLTCL1, SOS2, GOLGA4, LRRC2, RALGAPA2, SCN4A, KPNA4, MTMR10, PPM1A, ANKRD39, LRRC30, PCNT, ADCY2, TXLNB, CMYA5, RBFOX1, ZNF41, EGF, ECPAS, AFF1,
USP25, USP13, NEB, SMYD4, NXPE3, ZBTB43, UBR3, KLHL27, KBTBD12, ZBTB44, LONRF2, LMOD3, DDI2, SLC7A2, ZYG11B, C1orf21, DOP1B, MYOM2, FBXO32, ZCCHC2, PRKN, RPS6KA3, EZH1, UTP11, FYCO1,
FEM1A, FXR1, ZFYVE9, MAP4, MYBPC2, WHAMM, RORC, CDK5RAP2, ZBTB18, NT5C1A, PIK3CB, DCAF6, MYBPC1, ZNF25, ASB8, PADI2, OTUD7B, USP24, RABEP1, ATP2A1, HDAC4, USP38, LRRFIP2, NRDC, SLC16A10,
ZNF438, ALDH1L1, DTNA, KAT2B, MAPT, ETFBKMT, JPH1, HOMER2, PFKM, PYGO1, STAG3, EEF2K, CASTOR2, SPTB, FILIP1L, TBX15, ASB11, COL4A3, VWA8, ZBTB16, CECR2, CEP85, PALMD, KLHL30, AC013461.1,
PHKA1, GPHN, GHR, RORA, CNOT4, MBP, PDE4DIP, TP63, ASB14, RPUSD4, BCL2L13, SMARCA2, RP11-345K20.2, EEPD1, ZXDC, BIN1, MKNK2, NEU3, NOS1, RPP14, GIGYF2, MYF6, KLHL33, BCL2, PYGM,
DNAJC16, KANSL3, CUL4A, HIVEP2, DPP8, LPIN1, C10orf71, TBC1D4, KIAA0408, CAND2, ANKRD40, COQ8A, WWP1, B3GALNT2, PER2, ESR1, SATB1, FBXO40, CSDE1, AMPD1, PATJ, ART3, KDM7A, POLR3E, KIAA1217,
PRKAR2A, TTLL11, PDE7A, HSPBAP1, UBR2, MYOT, KIF16B, MYO18B, CACNA2D3, DENND2C, BOLL, OBSCN, PARVB, KCNJ11, FYTTD1, KPNA1, MSS51, SETD3, KIF1C, PPP1R3A, CLIC5, PDE4D, GCFC2, MAST2, MBNL1,
STAT5B, KPNA3, HECTD1, CNST, PRKCQ, FAF1, MTMR3, OPTN, TRIM72, SYNC, MIA2, PPIP5K1, PPM1L, TNRC6C, FOXN3, EPM2A, PTPN3, SLC9A2, LYRM7, CNBP, TAPT1, IP6K3, CAB39, CCDC43, ATG14,
BKGD, RGS9BP, HSPA2, SOX6, RCOR3, TADA2B, GPR157, SESN1, SLC8A3, AR, ZFP3, ANKRD23, ZNF366, NR3C2, MID2, UBE2D4, CASQ1, SYNPO2, MAP2K6, FBXO42, SLC49A4, PGM1, KLHL31, RP11-766F14.2, P2RY2,
RPL3L, MYH1, MTUS1, CNNM3, SSH2, UBE3B, IKBKB, MPP7, AVIL, MYOZ1, DYM, BICRAL, KLF9, MTERF4, OSBPL11, MYH2, DHRS7, PNPO, DIP2C, NR1D2, INSR, ARHGEF6, HLF, EGLN1, APPL1,
TDRD3, MLXIP, FAM185A, ZNF423, CD38, CUL5, SNRNP35, NDUFS1, ATP2B2, KICS2, VAPB, LMOD2, RHOBTB1, CXCR6, SLC36A2, RASGRP3, RAF1, MACO1, SIX4, COBL, ACACB, PER3, TMEM170B, PLCD4, SLC2A5
